retinal dystrophy with inner retinal dysfunction and ganglion cell anomalies
Homo sapiens, GenCC gene-disease validity submissions

Identifier: MONDO:0014483

Genes (1):
- ITM2B (integral membrane protein 2B): limited (autosomal dominant, Ambry Genetics); limited (autosomal dominant, Labcorp Genetics (formerly Invitae)) PMID:31731182; supportive (autosomal dominant, Orphanet) PMID:24026677; limited (autosomal dominant, G2P) PMID:24026677
